HDAC1 (histone deacetylase 1) (part 2 of 8)
Homo sapiens, GTRD 20.06

Method: at least one ChIP-seq meta-cluster of the factor in the promoter, -1000 to +100 bp from the transcription start site

Bound genes, continued:
ASAP2, ASAP3, ASB1, ASB10, ASB13, ASB15-AS1, ASB16-AS1, ASB18, ASB2, ASB4, ASB5, ASB6, ASB7, ASB8, ASCC1, ASCC2, ASCC3, ASCL1, ASF1A, ASF1B, ASGR1, ASH1L, ASH1L-AS1, ASH2L, ASIC1,
ASIC3, ASIC4, ASIP, ASL, ASMER1, ASNS, ASNSD1, ASNSP3, ASPH, ASPHD1, ASPHD2, ASPM, ASPNAT, ASPSCR1, ASRGL1, ASS1, ASTE1, ASTILCS, ASTN2, ASXL1, ASXL2, ASXL3, ATAD1, ATAD2, ATAD2B,
ATAD3A, ATAD3B, ATAD3C, ATAD5, ATAT1, ATE1, ATF1, ATF2, ATF3, ATF4, ATF5, ATF6, ATF6-DT, ATF6B, ATF7, ATF7-NPFF, ATF7IP, ATF7IP2, ATG10, ATG101, ATG12, ATG13, ATG14, ATG16L1, ATG16L2,
ATG2A, ATG2B, ATG3, ATG4A, ATG4B, ATG4C, ATG4D, ATG5, ATG7, ATG9A, ATG9B, ATIC, ATL1, ATL2, ATL3, ATM, ATMIN, ATMINP1, ATN1, ATOH1, ATOH8, ATOSA, ATOSB, ATOX1, ATP10D,
ATP11A, ATP11B, ATP11C, ATP12A, ATP13A1, ATP13A2, ATP13A3, ATP13A4, ATP1A1, ATP1A1-AS1, ATP1A2, ATP1A3, ATP1B1, ATP1B3, ATP23, ATP2A1, ATP2A1-AS1, ATP2A2, ATP2A3, ATP2B1, ATP2B1-AS1, ATP2B4, ATP2C1, ATP2C2, ATP4A,
ATP5F1A, ATP5F1B, ATP5F1C, ATP5F1D, ATP5F1E, ATP5IF1, ATP5MC1, ATP5MC2, ATP5MC3, ATP5ME, ATP5MF, ATP5MF-PTCD1, ATP5MFP1, ATP5MFP2, ATP5MFP7, ATP5MG, ATP5MGP3, ATP5MGP7, ATP5MJ, ATP5MK, ATP5PB, ATP5PD, ATP5PDP1, ATP5PF, ATP5PFP2,
ATP5PO, ATP6AP1, ATP6AP1-DT, ATP6AP2, ATP6V0A1, ATP6V0A2, ATP6V0A4, ATP6V0B, ATP6V0C, ATP6V0CP3, ATP6V0D1, ATP6V0D1-DT, ATP6V0E1, ATP6V0E1P1, ATP6V0E1P4, ATP6V0E2, ATP6V0E2-AS1, ATP6V1A, ATP6V1B1, ATP6V1B1-AS1, ATP6V1B2, ATP6V1C1, ATP6V1C2, ATP6V1D, ATP6V1E1,
ATP6V1E2, ATP6V1F, ATP6V1G1, ATP6V1G2, ATP6V1G2-DDX39B, ATP6V1H, ATP7A, ATP7B, ATP8A1, ATP8A2, ATP8B1, ATP8B1-AS1, ATP8B2, ATP8B3, ATP8B4, ATP9A, ATP9B, ATPAF1, ATPAF2, ATPSCKMT, ATR, ATRAID, ATRN, ATRNL1, ATRX,
ATXN1, ATXN10, ATXN1L, ATXN2, ATXN2-AS, ATXN2L, ATXN3, ATXN7, ATXN7L1, ATXN7L2, ATXN7L3, ATXN7L3-AS1, ATXN7L3B, AUH, AUNIP, AUP1, AURKA, AURKAIP1, AURKB, AUTS2, AVEN, AVIL, AVL9, AVP, AVPI1,
AXDND1, AXIN1, AXIN2, AXL, AZGP1, AZGP1P2, AZI2, AZIN1, AZIN2, B2M, B3GALNT1, B3GALNT2, B3GALT1-AS1, B3GALT2, B3GALT4, B3GALT5, B3GALT5-AS1, B3GALT6, B3GALT9, B3GAT1-DT, B3GAT3, B3GLCT, B3GNT2, B3GNT3, B3GNT4,
B3GNT5, B3GNT8, B4GALNT1, B4GALNT2, B4GALNT3, B4GALNT4, B4GALT1, B4GALT1-AS1, B4GALT2, B4GALT3, B4GALT4, B4GALT5, B4GALT6, B4GALT7, B4GAT1, B4GAT1-DT, B9D1, B9D2, BAALC, BABAM1, BABAM2, BACC1, BACE1, BACE1-AS, BACE2,
BACH2, BAD, BAG1, BAG2, BAG3, BAG4, BAG5, BAG6, BAHCC1, BAHD1, BAIAP2, BAIAP2-DT, BAIAP2L1, BAIAP3, BAK1, BAMBI, BANF1, BANK1, BANP, BAP1, BARD1, BARHL1, BARHL2, BARX1, BARX1-DT,
BASP1, BASP1-AS1, BATF, BATF2, BATF3, BAX, BAZ1A, BAZ1A-AS1, BAZ1B, BAZ2A, BAZ2B, BBC3, BBIP1, BBLN, BBOF1, BBOX1, BBS1, BBS10, BBS12, BBS2, BBS4, BBS5, BBS7, BBS7-DT, BBS9,
BBX, BCAM, BCAN, BCAN-AS2, BCAP29, BCAP31, BCAR1, BCAR3, BCAS1, BCAS2, BCAS3, BCAS4, BCAT1, BCAT2, BCCIP, BCDIN3D, BCDIN3D-AS1, BCKDHA, BCKDHB, BCKDK, BCL10, BCL11A, BCL11B, BCL2, BCL2A1,
BCL2L1, BCL2L1-AS1, BCL2L10, BCL2L11, BCL2L12, BCL2L13, BCL2L2, BCL2L2-PABPN1, BCL3, BCL6, BCL6B, BCL7A, BCL7B, BCL7C, BCL9, BCL9L, BCLAF1, BCO1, BCO2, BCOR, BCORL1, BCR, BCRP2, BCRP3, BCRP4,
BCRP7, BCRP8, BCS1L, BCYRN1, BDH1, BDKRB1, BDKRB2, BDNF, BDNF-AS, BDP1, BEAN1, BEAN1-AS1, BECN1, BEGAIN, BEND3, BEND5, BEND6, BEND7, BEST1, BEST3, BET1, BET1L, BEX2, BEX3, BEX4,
BEX5, BFAR, BFSP1, BFSP2-AS1, BHLHA15, BHLHE22-AS1, BHLHE40, BHLHE40-AS1, BHLHE41, BICD1, BICD1-AS1, BICD2, BICDL1, BICDL2, BICRA, BICRA-AS2, BICRAL, BID, BIK, BIN1, BIN2, BIN3, BIRC2, BIRC3, BIRC5,
BIRC6, BISPR, BIVM, BKGD, BLACAT1, BLCAP, BLK, BLM, BLMH, BLOC1S1, BLOC1S2, BLOC1S3, BLOC1S4, BLOC1S5, BLOC1S5-TXNDC5, BLOC1S6, BLTP1, BLTP2, BLTP3A, BLTP3B, BLTP3B-DT, BLVRA, BLVRB, BLZF1, BMAL1,
BMAL2, BMERB1, BMF, BMI1, BMP1, BMP2, BMP2K, BMP2K-DT, BMP3, BMP4, BMP6, BMP7, BMP8A, BMP8B, BMPER, BMPR1A, BMPR1B, BMPR2, BMS1, BMS1P1, BMS1P10, BMS1P4, BMS1P4-AGAP5, BMX, BNC2,
BNC2-AS1, BNIP1, BNIP2, BNIP3, BNIP3L, BNIP3P44, BOC, BOD1, BOD1L1, BOK, BOLA1, BOLA2B, BOLA3, BOLA3-DT, BOP1, BORA, BORCS5, BORCS7, BORCS8, BPGM, BPHL, BPI, BPIFB1, BPIFB2, BPIFB3,
BPIFB4, BPIFB5P, BPNT1, BPNT2, BPTF, BRAF, BRAP, BRAT1, BRCA1, BRCA2, BRCC3, BRD1, BRD10, BRD2, BRD3, BRD3OS, BRD4, BRD7, BRD7P2, BRD8, BRD9, BRD9P1, BRF1, BRF2, BRI3,
BRI3BP, BRICD5, BRINP1, BRINP2, BRIP1, BRIX1, BRK1, BRME1, BRMS1, BRMS1L, BROX, BRPF1, BRPF3, BRSK1, BRSK2, BRWD1, BRWD3, BSCL2, BSDC1, BSG, BSN, BSN-DT, BSPH1, BSPRY, BST1,
BST2, BSX, BTAF1, BTBD1, BTBD10, BTBD16, BTBD19, BTBD2, BTBD3, BTBD3-AS1, BTBD6, BTBD7, BTBD8, BTBD9, BTC, BTD, BTF3, BTF3L4, BTG1, BTG2, BTG2-DT, BTG3, BTG3-AS1, BTK, BTN2A1,
BTN2A2, BTN2A3P, BTN3A1, BTN3A2, BTN3A3, BTNL12P, BTNL9, BTRC, BUB1, BUB1B, BUB3, BUD13, BUD13-DT, BUD23, BUD31, BUD31P1, BX284668.6, BX323046.1, BX539320.1, BX640514.1, BYSL, BZW1, BZW1-AS1, BZW2, C10orf143,
C10orf53, C10orf55, C10orf67, C10orf71, C10orf88, C10orf88B, C10orf90, C10orf95, C10orf95-AS1, C11orf21, C11orf24, C11orf52, C11orf58, C11orf65, C11orf68, C11orf71, C11orf91, C11orf96, C11orf97, C11orf98, C11orf98P3, C12orf42, C12orf43, C12orf56, C12orf57,
C12orf60, C12orf74, C12orf75, C12orf76, C13orf42, C14orf119, C14orf132, C14orf39, C14orf93, C15orf40, C15orf61, C16orf46, C16orf54, C16orf86, C16orf95, C16orf95-DT, C17orf100, C17orf113, C17orf114, C17orf58, C17orf67, C17orf75, C18orf15, C18orf32, C18orf54,
C19orf12, C19orf25, C19orf33, C19orf38, C19orf44, C19orf47, C19orf48P, C19orf53, C19orf67, C19orf73, C19orf81, C1D, C1GALT1, C1GALT1C1, C1GALT1C1L, C1GALT1P3, C1orf105, C1orf116, C1orf122, C1orf159, C1orf167, C1orf167-AS1, C1orf174, C1orf198, C1orf21,
C1orf21-DT, C1orf210, C1orf216, C1orf220, C1orf35, C1orf50, C1orf52, C1orf53, C1orf54, C1orf56, C1orf74, C1orf94, C1QA, C1QBP, C1QL1, C1QL4, C1QTNF1, C1QTNF1-AS1, C1QTNF12, C1QTNF2, C1QTNF3, C1QTNF6, C1QTNF7, C1QTNF8, C1QTNF9B,
C1R, C1RL, C1RL-AS1, C2, C20orf141, C20orf203, C20orf204, C20orf96, C21orf58, C21orf91, C22orf23, C22orf31, C22orf39, C22orf46P, C2CD2, C2CD2L, C2CD3, C2CD4A, C2CD5, C2orf15, C2orf42, C2orf68, C2orf69, C2orf72, C2orf76,
C2orf92, C3, C3AR1, C3orf18, C3orf38, C3orf52, C3orf70, C3orf80, C3orf85, C3orf86P, C3P1, C4orf33, C4orf36, C4orf46, C4orf50, C4orf51, C4orf54, C5, C5AR1, C5AR2, C5orf15, C5orf22, C5orf24, C5orf34, C5orf47,
C5orf63, C6orf118, C6orf120, C6orf132, C6orf136, C6orf141, C6orf47, C6orf52, C6orf62, C7, C7orf25, C7orf57, C8G, C8orf33, C8orf44, C8orf48, C8orf58, C8orf76, C8orf82, C8orf88, C9, C9orf152, C9orf153, C9orf163, C9orf40,
C9orf43, C9orf72, C9orf78, C9orf85, CA1, CA10, CA11, CA12, CA13, CA14, CA2, CA5AP1, CA5BP1, CA8, CA9, CAAP1, CAB39, CAB39L, CABCOCO1, CABIN1, CABLES1, CABLES2, CABP1, CABP1-DT, CACFD1,
CACHD1, CACNA1A, CACNA1D, CACNA1E, CACNA1G, CACNA1G-AS1, CACNA1H, CACNA1S, CACNA2D1, CACNA2D2, CACNA2D3, CACNA2D3-AS1, CACNA2D4, CACNB1, CACNB2, CACNB3, CACNB4, CACNG2, CACNG4, CACNG6, CACTIN, CACTIN-AS1, CACUL1, CACYBP, CACYBPP3,
CAD, CADM1, CADM2, CADM4, CADPS, CADPS2, CAGE1, CALB1, CALB2, CALCA, CALCOCO1, CALCOCO2, CALCR, CALCRL, CALD1, CALHM2, CALHM5, CALHM6, CALM1, CALM2, CALM3, CALML4, CALML6, CALN1, CALR,
CALR3, CALU, CALY, CAMK1, CAMK1D, CAMK2A, CAMK2B, CAMK2D, CAMK2G, CAMK2N1, CAMK2N2, CAMK4, CAMKK1, CAMKK2, CAMKMT, CAMLG, CAMP, CAMSAP1, CAMSAP2, CAMTA1, CAMTA1-AS3, CAMTA2, CAND1, CAND2, CANT1,
CANX, CAP1, CAP1P2, CAP2, CAPG, CAPN1, CAPN1-AS1, CAPN10, CAPN10-DT, CAPN12, CAPN14, CAPN15, CAPN2, CAPN5, CAPN7, CAPN8, CAPN9, CAPNS1, CAPRIN1, CAPRIN2, CAPS, CAPS2, CAPZA1, CAPZA2, CAPZB,
CARD10, CARD14, CARD16, CARD19, CARD8, CARD8-AS1, CARD9, CARF, CARHSP1, CARHSP1-DT, CARM1, CARMIL1, CARMIL2, CARMIL3, CARNMT1, CARNS1, CARS1, CARS2, CASC11, CASC18, CASC2, CASC3, CASC8, CASD1, CASK,
CASKIN1, CASKIN2, CASP10, CASP1P2, CASP2, CASP3, CASP6, CASP7, CASP8, CASP8AP2, CASP9, CASS4, CAST, CASTOR1, CASTOR2, CASTOR3P, CASZ1, CAT, CATIP, CATIP-AS1, CATSPER1, CATSPER2P1, CATSPER4, CATSPERD, CATSPERE,
CATSPERG, CATSPERH, CATSPERQ, CAV1, CAV2, CAV2-DT, CAV3, CBARP, CBFA2T2, CBFA2T3, CBFB, CBL, CBLB, CBLL1, CBLL1-AS1, CBLN1, CBLN2, CBLN3, CBR1, CBR3-AS1, CBR4, CBX1, CBX2, CBX3, CBX3P2,
CBX4, CBX5, CBX6, CBX7, CBX8, CBY1, CC2D1A, CC2D1B, CC2D2A, CC2D2B, CCAR1, CCAR2, CCBE1, CCDC102A, CCDC102B, CCDC106, CCDC107, CCDC110, CCDC112, CCDC116, CCDC117, CCDC12, CCDC120, CCDC121, CCDC122,
CCDC124, CCDC125, CCDC126, CCDC127, CCDC13, CCDC134, CCDC136, CCDC137, CCDC137P1, CCDC138, CCDC14, CCDC140, CCDC141, CCDC142, CCDC144CP, CCDC144NL, CCDC146, CCDC148, CCDC148-AS1, CCDC149, CCDC15, CCDC150, CCDC154, CCDC157, CCDC159,
CCDC160, CCDC162P, CCDC163, CCDC167, CCDC169, CCDC169-SOHLH2, CCDC170, CCDC171, CCDC174, CCDC175, CCDC178, CCDC18, CCDC181, CCDC183, CCDC183-AS1, CCDC184, CCDC185, CCDC186, CCDC191, CCDC192, CCDC194, CCDC195, CCDC22, CCDC24, CCDC25,
CCDC27, CCDC28A, CCDC28A-AS1, CCDC28B, CCDC3, CCDC30, CCDC32, CCDC33, CCDC34, CCDC38, CCDC39-AS1, CCDC40, CCDC42, CCDC43, CCDC47, CCDC50, CCDC51, CCDC57, CCDC59, CCDC6, CCDC61, CCDC62, CCDC66, CCDC68, CCDC69,
CCDC7, CCDC70, CCDC71, CCDC71L, CCDC74A, CCDC74B, CCDC74BP1, CCDC77, CCDC78, CCDC82, CCDC83, CCDC85A, CCDC85B, CCDC85C, CCDC86, CCDC86P2, CCDC87, CCDC88A, CCDC88B, CCDC88C, CCDC88C-DT, CCDC9, CCDC90B, CCDC91, CCDC92,
CCDC92B, CCDC93, CCDC97, CCDC9B, CCER2, CCHCR1, CCKAR, CCKBR, CCL2, CCL24, CCL26, CCL27, CCL28, CCL3, CCL4, CCL5-AS1, CCM2, CCM2L, CCN1, CCN2, CCN3, CCN5, CCNA1, CCNA2, CCNB1,
CCNB1IP1, CCNB2, CCNB2P1, CCNB3, CCNC, CCND1, CCND2, CCND2-AS1, CCND3, CCNDBP1, CCNE1, CCNE2, CCNF, CCNG1, CCNG2, CCNH, CCNI, CCNJ, CCNJL, CCNK, CCNL1, CCNL2, CCNO, CCNO-DT, CCNP,
CCNQ, CCNT1, CCNT2, CCNY, CCNYL1, CCNYL2, CCNYL7, CCP110, CCPG1, CCR10, CCR5AS, CCR7, CCRL2, CCS, CCSAP, CCSER1, CCSER2, CCT2, CCT3, CCT4, CCT5, CCT6A, CCT6B, CCT6P1, CCT6P3,
CCT7, CCT7P1, CCT8, CCT8L1P, CCZ1, CCZ1B, CCZ1P1, CD101-AS1, CD109, CD109-AS1, CD151, CD160, CD163L1, CD164, CD164L2, CD177, CD19, CD200R1L, CD207, CD22, CD226, CD24, CD247, CD24P5, CD27-AS1,
CD274, CD276, CD2AP, CD2BP2, CD300A, CD300LB, CD300LG, CD302, CD320, CD34, CD36, CD37, CD4, CD40, CD44, CD46, CD46P1, CD47, CD48, CD53, CD55, CD58, CD59, CD63, CD63-AS1,
CD68, CD70, CD72, CD74, CD79A, CD80, CD81, CD81-AS1, CD82, CD83, CD8A, CD9, CD99, CD99L2, CD99P1, CDADC1, CDAN1, CDC123, CDC14A, CDC14B, CDC16, CDC20, CDC20-DT, CDC20B, CDC23,
CDC25A, CDC25B, CDC25C, CDC26, CDC27, CDC34, CDC37, CDC37L1, CDC37L1-DT, CDC40, CDC42, CDC42BPA, CDC42BPB, CDC42BPG, CDC42EP1, CDC42EP2, CDC42EP3, CDC42EP4, CDC42EP5, CDC42SE1, CDC42SE2, CDC45, CDC50A, CDC5L, CDC6,
CDC7, CDC73, CDCA2, CDCA3, CDCA3P1, CDCA4, CDCA4P3, CDCA5, CDCA7, CDCA7L, CDCA8, CDH1, CDH13, CDH13-AS2, CDH15, CDH16, CDH22, CDH23, CDH24, CDH26, CDH3, CDH4, CDH6, CDH7, CDHR2,
CDHR3, CDIN1, CDIP1, CDIPT, CDIPTOSP, CDK1, CDK10, CDK11A, CDK11B, CDK12, CDK13, CDK14, CDK15, CDK16, CDK17, CDK18, CDK19, CDK2, CDK20, CDK2AP1, CDK2AP2, CDK4, CDK5, CDK5R1, CDK5R2,
CDK5RAP1, CDK5RAP2, CDK5RAP3, CDK6, CDK6-AS1, CDK7, CDK8, CDK9, CDKAL1, CDKL1, CDKL2, CDKL3, CDKL5, CDKN1A, CDKN1B, CDKN1C, CDKN2A, CDKN2AIP, CDKN2B, CDKN2B-AS1, CDKN2C, CDKN2D, CDKN3, CDNF, CDON,
CDPF1, CDR2, CDR2-DT, CDR2L, CDRT15, CDRT15P3, CDRT8, CDS1, CDS2, CDT1, CDV3, CDYL, CDYL-AS1, CDYL2, CEACAM1, CEACAM16-AS1, CEACAM19, CEACAM21, CEACAM7, CEACAM8, CEBPA, CEBPA-DT, CEBPB, CEBPB-AS1, CEBPD,
CEBPG, CEBPZ, CEBPZOS, CECR2, CECR3, CEL, CELA2A, CELA2B, CELA3B, CELF1, CELF2, CELF3, CELF4, CELF5, CELF6, CELSR1, CELSR2, CELSR3, CEMIP2, CEMP1, CENATAC, CEND1, CENPA, CENPB, CENPBD1P,
CENPC, CENPE, CENPF, CENPH, CENPI, CENPK, CENPL, CENPM, CENPN, CENPO, CENPP, CENPQ, CENPS, CENPS-CORT, CENPT, CENPU, CENPV, CENPW, CENPX, CEP104, CEP112, CEP120, CEP126, CEP128, CEP131,
CEP135, CEP15, CEP152, CEP162, CEP164, CEP170, CEP170B, CEP19, CEP192, CEP192P1, CEP20, CEP250, CEP290, CEP295, CEP350, CEP41, CEP43, CEP44, CEP55, CEP57, CEP57L1, CEP63, CEP68, CEP70, CEP72,
CEP76, CEP78, CEP83, CEP83-DT, CEP85, CEP85L, CEP89, CEP95, CEP97, CEPT1, CERCAM, CERK, CERKL, CEROX1, CERS1, CERS2, CERS4, CERS5, CERS6, CERT1, CES2, CES3, CES5A, CETN2, CETN3,
CETN3-AS1, CFAP107, CFAP119, CFAP126, CFAP144, CFAP161, CFAP184, CFAP20, CFAP206, CFAP20DC, CFAP210, CFAP221, CFAP251, CFAP263, CFAP276, CFAP298, CFAP298-TCP10L, CFAP299, CFAP300, CFAP36, CFAP410, CFAP418, CFAP418-AS1, CFAP43, CFAP45,
CFAP46, CFAP47, CFAP52, CFAP53, CFAP54, CFAP57, CFAP58, CFAP58-DT, CFAP61, CFAP65, CFAP65-AS1, CFAP68, CFAP69, CFAP69P1, CFAP70, CFAP73, CFAP74, CFAP77, CFAP91, CFAP95, CFAP95-DT, CFAP96, CFAP97, CFAP99, CFB,
CFDP1, CFH, CFL1, CFL1P1, CFL2, CFLAR, CFLAR-AS1, CFP, CFTR, CGAS, CGB1, CGB2, CGB7, CGGBP1, CGN, CGNL1, CGREF1, CGRRF1, CHAC1, CHAC2, CHADL, CHAF1A, CHAF1B, CHAMP1, CHCHD1,
CHCHD10, CHCHD2, CHCHD2P1, CHCHD3, CHCHD4, CHCHD5, CHCHD6, CHCHD7, CHCT1, CHD1, CHD1L, CHD2, CHD3, CHD4, CHD5, CHD6, CHD7, CHD8, CHD9, CHD9NB, CHDH, CHEK1, CHEK2, CHERP, CHFR,
CHGA, CHGB, CHI3L2, CHIA, CHIC1, CHIC2, CHID1, CHILL1, CHIT1, CHKA, CHKB, CHKB-CPT1B, CHKB-DT, CHL1, CHLSN, CHM, CHML, CHMP1A, CHMP1B, CHMP2A, CHMP2B, CHMP3, CHMP4A, CHMP4B, CHMP4C,
CHMP5, CHMP6, CHMP7, CHN1, CHN2, CHODL, CHORDC1, CHP1, CHPF, CHPF2, CHPT1, CHRAC1, CHRD, CHRDL1, CHRM1, CHRM1-AS1, CHRM3, CHRNA1, CHRNA2, CHRNA3, CHRNA4, CHRNA5, CHRNA9, CHRNB1, CHRNB4,
CHRND, CHRNE, CHRNG, CHROMR, CHST1, CHST10, CHST11, CHST12, CHST14, CHST15, CHST2, CHST3, CHST4, CHST7, CHST8, CHST9, CHSY1, CHSY3, CHTF18, CHTF8, CHTOP, CHUK, CHURC1, CHURC1-FNTB, CIAO1,
CIAO2A, CIAO2B, CIAO3, CIAPIN1, CIART, CIB1, CIB2, CIB4, CIBAR1, CIBAR1-DT, CIC, CIDEA, CIDEB, CIDECP1, CIITA, CILK1, CILP, CILP2, CIMAP1B, CIMAP3, CIMIP1, CIMIP2C, CIMIP4, CIMIP5, CIMIP6,
CINP, CIP2A, CIPC, CIRBP, CIRBP-AS1, CIRSR, CISD1, CISD2, CISD3, CISH, CISTR, CIT, CITED1, CITED2, CITED4, CIZ1, CKAP2, CKAP2-DT, CKAP2L, CKAP4, CKAP5, CKB, CKLF, CKLF-CMTM1, CKMT2-AS1,
CKS1B, CKS2, CLASP1, CLASP2, CLASRP, CLBA1, CLCC1, CLCF1, CLCN1, CLCN2, CLCN3, CLCN4, CLCN5, CLCN6, CLCN7, CLCNKA, CLCNKB, CLDN1, CLDN12, CLDN14, CLDN14-AS1, CLDN15, CLDN16, CLDN2, CLDN23,
CLDN3, CLDN4, CLDN5, CLDN6, CLDN7, CLDND1, CLDND1-AS1, CLDND2, CLEC11A, CLEC16A, CLEC19A, CLEC2B, CLEC2D, CLEC3B, CLEC4C, CLEC4OP, CLGN, CLHC1, CLIC1, CLIC2, CLIC3, CLIC4, CLINT1, CLIP1, CLIP2,
CLIP3, CLIP4, CLK1, CLK2, CLK3, CLK4, CLMB, CLMN, CLMP, CLN3, CLN5, CLN6, CLN8, CLN8-AS1, CLNK, CLNS1A, CLOCK, CLP1, CLPB, CLPP, CLPS, CLPSL2, CLPTM1, CLPTM1L, CLPX,
CLRN1, CLSPN, CLSPN-AS1, CLSTN1, CLSTN2, CLSTN3, CLTA, CLTB, CLTC, CLTCL1, CLU, CLUH, CLUHP3, CLUHP6, CLUL1, CLVS2, CLYBL, CMAHP, CMARR, CMAS, CMBL, CMC1, CMC2, CMC4, CMIP,
CMKLR2, CMPK1, CMPK1P2, CMPK2, CMTM2, CMTM3, CMTM4, CMTM6, CMTM7, CMTR1, CMTR2, CMYA5, CNBD1, CNBD2, CNBP, CNDP1, CNDP2, CNEP1R1, CNGA1, CNGA3, CNGA4, CNGB1, CNIH1, CNIH2, CNIH3,
CNIH3-AS2, CNIH4, CNKSR1, CNKSR2, CNKSR3, CNN1, CNN2, CNN3, CNNM2, CNNM3, CNNM4, CNOT1, CNOT10, CNOT11, CNOT12, CNOT2, CNOT3, CNOT4, CNOT4P1, CNOT6, CNOT6L, CNOT7, CNOT8, CNOT9, CNP,
CNPPD1, CNPY1, CNPY2, CNPY3, CNPY4, CNR1, CNRIP1, CNST, CNTD1, CNTFR, CNTN1, CNTN2, CNTN4, CNTN5, CNTN6, CNTNAP1, CNTNAP2, CNTNAP3C, CNTNAP5, CNTNAP5-DT, CNTRL, CNTROB, COA1, COA3, COA4,
COA5, COA6, COA6-AS1, COA7, COA8, COASY, COBL, COBLL1, COCH, COG1, COG2, COG3, COG4, COG5, COG6, COG7, COG8, COIL, COL12A1, COL13A1, COL14A1, COL15A1, COL16A1, COL17A1, COL18A1,
COL18A1-AS2, COL19A1, COL1A1, COL1A2, COL23A1, COL24A1, COL27A1, COL28A1, COL2A1, COL3A1, COL4A1, COL4A2, COL4A2-AS1, COL4A3, COL4A4, COL5A1, COL5A3, COL6A1, COL6A2, COL6A3, COL6A4P1, COL7A1, COL8A2, COL9A2, COL9A3,
COLCA1, COLEC11, COLEC12, COLGALT1, COLGALT2, COLQ, COMMD1, COMMD10, COMMD2, COMMD3, COMMD3-BMI1, COMMD4, COMMD5, COMMD6, COMMD7, COMMD8, COMMD9, COMT, COMTD1, COP1, COPA, COPB1, COPB2, COPB2-DT, COPE,
COPG1, COPG2, COPRS, COPS2, COPS3, COPS4, COPS5, COPS6, COPS7A, COPS7B, COPS8, COPS8-DT, COPS9, COPZ1, COPZ2, COQ10A, COQ10B, COQ2, COQ3, COQ4, COQ5, COQ6, COQ7, COQ7-DT, COQ8A,
COQ8B, COQ9, CORO1A, CORO1B, CORO1C, CORO2A, CORO2B, CORO6, CORO7, CORO7-PAM16, COSMOC, COTL1, COX10, COX10-DT, COX11, COX14, COX15, COX16, COX17, COX18, COX19, COX20, COX4I1, COX5A, COX5B,
COX6A1, COX6A2, COX6B1, COX6B1P6, COX6B2, COX6C, COX6CP15, COX6CP5, COX6CP7, COX7A2, COX7A2L, COX7B, COX7BP4, COX7C, COX8A, COXFA4, COXFA4L2, COXFA4L3, CP, CPA1, CPA5, CPAMD8, CPAP, CPB2-AS1, CPD,
CPE, CPEB1, CPEB1-AS1, CPEB2, CPEB2-DT, CPEB3, CPEB4, CPED1, CPLANE1, CPLANE2, CPLX1, CPLX2, CPLX3, CPM, CPNE1, CPNE2, CPNE3, CPNE5, CPNE7, CPNE8, CPOX, CPPED1, CPQ, CPS1, CPSF1,
CPSF2, CPSF3, CPSF4, CPSF6, CPSF7, CPT1A, CPT1B, CPT1C, CPT2, CPTP, CPVL, CPVL-AS1, CPXM1, CR1L, CR2, CR392039.4, CR559946.1, CRABP2, CRACD, CRACDL, CRACR2A, CRACR2B, CRADD, CRADD-AS1, CRAMP1,
CRAT, CRAT37, CRB2, CRBN, CRCP, CREB1, CREB3, CREB3L1, CREB3L2, CREB3L2-AS1, CREB3L4, CREB5, CREBBP, CREBL2, CREBRF, CREBZF, CREG1, CREG2, CRELD1, CRELD2, CREM, CRHR1, CRHR2, CRIM1, CRIM1-DT,
CRIP1, CRIP2, CRIP3, CRIPT, CRIPTO, CRISPLD1, CRISPLD2, CRK, CRKL, CRLF1, CRLF3, CRLS1, CRNKL1, CROCC, CROCC2, CROCCP2, CROCCP3, CROT, CRPPA, CRPPA-AS1, CRTAP, CRTC1, CRTC2, CRTC3, CRTC3-AS1,
CRX, CRY1, CRY2, CRYAB, CRYBA2, CRYBB1, CRYBB2P1, CRYBG1, CRYBG2, CRYBG3, CRYGEP, CRYGN, CRYL1, CRYM, CRYZ, CRYZL1, CS, CSAD, CSAG1, CSAG4, CSDC2, CSDE1, CSE1L, CSE1L-DT, CSF1,
CSF1R, CSF2, CSF2RB, CSF3, CSF3R, CSGALNACT1, CSGALNACT2, CSGALNACT2-DT, CSHL1, CSK, CSKMT, CSMD1, CSMD2, CSMD3, CSNK1A1, CSNK1D, CSNK1E, CSNK1G1, CSNK1G2, CSNK1G3, CSNK2A1, CSNK2A2, CSNK2B, CSPG4P13, CSPG5,
CSPP1, CSRNP1, CSRNP2, CSRP1, CSRP1-AS1, CSRP2, CSRP3, CST11, CST3, CST8, CST9, CSTB, CSTBP1, CSTF1, CSTF2, CSTF2T, CSTF3, CSTF3-DT, CSTPP1, CT45A1, CT45A10, CT62, CT66, CT70, CT75,
CTB-30L5.1, CTBP1, CTBP1-AS, CTBP1-DT, CTBP2, CTBS, CTC1, CTCF, CTCFL, CTDNEP1, CTDP1, CTDP1-DT, CTDSP1, CTDSP2, CTDSPL, CTDSPL2, CTF1, CTH, CTHRC1, CTIF, CTLA4, CTNNA1, CTNNA1-AS1, CTNNA2, CTNNAL1,
CTNNB1, CTNNBIP1, CTNNBIP1-AS1, CTNNBL1, CTNND1, CTNND2, CTNS, CTPS1, CTPS2, CTR9, CTRB1, CTSA, CTSB, CTSC, CTSD, CTSF, CTSH, CTSL, CTSS, CTSV, CTSZ, CTTN, CTTNBP2, CTTNBP2NL, CTU1,
CTU2, CTXN1, CTXN2, CUEDC1, CUEDC2, CUL1, CUL2, CUL3, CUL4A, CUL4B, CUL5, CUL7, CUL9, CUTA, CUTC, CUX1, CWC15, CWC22, CWC25, CWC27, CWF19L1, CWF19L2, CWH43, CXADR, CXCL11,
CXCL12, CXCL16, CXCL2, CXCL3, CXCL8, CXCR2, CXCR3, CXCR4, CXorf38, CXorf58, CXorf65, CXXC1, CXXC4, CXXC4-AS1, CXXC5, CXXC5-AS1, CYB561, CYB561A3, CYB561D1, CYB561D2, CYB5A, CYB5B, CYB5D1, CYB5D2, CYB5R1,
CYB5R3, CYB5R4, CYB5R5, CYBA, CYBC1, CYBRD1, CYC1, CYCS, CYFIP1, CYFIP2, CYGB, CYLD, CYLD-AS1, CYP11A1, CYP17A1, CYP1A1, CYP1B1, CYP1B1-AS1, CYP20A1, CYP24A1, CYP26A1, CYP26B1, CYP27A1, CYP27B1, CYP27C1,
CYP2A7P1, CYP2AB1P, CYP2E1, CYP2J2, CYP2R1, CYP2S1, CYP2U1, CYP2U1-AS1, CYP2W1, CYP39A1, CYP3A5, CYP3A51P, CYP46A1, CYP4A11, CYP4F12, CYP4F22, CYP4F3, CYP4V2, CYP4X1, CYP51A1, CYP51A1-AS1, CYREN, CYRIA, CYRIB, CYSLTR1,
CYSRT1, CYSTM1, CYTH1, CYTH1P1, CYTH2, CYTH3, CYTH4, CYTIP, CYTOR, CYYR1-AS1, CZIB, CZIB-DT, D2HGDH, DAAM1, DAAM2, DAB1, DAB2, DAB2IP, DACH1, DACH2, DACT1, DACT3, DACT3-AS1, DAD1, DAG1,
DAGLA, DAGLB, DALRD3, DANCR, DAND5, DAO, DAP, DAP-DT, DAP3, DAPK1, DAPK2, DAPK3, DAPL1, DAPP1, DARS1, DARS1-AS1, DARS2, DAW1, DAXX, DAZAP1, DAZAP2, DBF4, DBF4B, DBH, DBI,
DBIL5P, DBIL5P2, DBN1, DBNDD1, DBNDD2, DBNL, DBP, DBR1, DBT, DBX1, DCAF1, DCAF10, DCAF11, DCAF12, DCAF13, DCAF15, DCAF16, DCAF17, DCAF4, DCAF5, DCAF6, DCAF7, DCAF8, DCAF8-DT, DCAKD,
DCBLD1, DCBLD2, DCC, DCDC1, DCDC2, DCDC2B, DCHS1, DCHS2, DCK, DCLK1, DCLK2, DCLRE1A, DCLRE1B, DCLRE1C, DCP1A, DCP1B, DCP2, DCPH1, DCPS, DCST2, DCTD, DCTN1, DCTN2, DCTN3, DCTN4,
DCTN5, DCTN6, DCTN6-DT, DCTPP1, DCUN1D1, DCUN1D2, DCUN1D3, DCUN1D4, DCUN1D5, DCXR, DCXR-DT, DDA1, DDAH1, DDAH2, DDB1, DDB2, DDC, DDHD1, DDHD1-DT, DDHD2, DDI2, DDIAS, DDIT3, DDIT4, DDIT4-AS1,
DDN, DDOST, DDR1, DDR2, DDRGK1, DDT, DDX1, DDX10, DDX11, DDX11-AS1, DDX11L10, DDX11L17, DDX17, DDX18, DDX19A, DDX19A-DT, DDX19B, DDX20, DDX21, DDX23, DDX24, DDX25, DDX27, DDX31, DDX39A,
DDX39B, DDX39B-AS1, DDX3X, DDX41, DDX42, DDX43P2, DDX46, DDX47, DDX49, DDX5, DDX50, DDX51, DDX52, DDX53, DDX54, DDX55, DDX56, DDX59, DDX59-AS1, DDX5P1, DDX6, DDX60, DDX60L, DEAF1, DECR1,
DECR2, DEDD, DEDD2, DEF6, DEF8, DEFA5, DEFA7P, DEFA8P, DEFA9P, DEFB119, DEFB121, DEFB124, DEGS1, DEGS2, DEK, DELE1, DEMA1, DENND10, DENND11, DENND1A, DENND1B, DENND1C, DENND2A, DENND2B, DENND2C,
DENND2D, DENND3, DENND3-AS1, DENND4A, DENND4B, DENND4C, DENND5A, DENND5B, DENND5B-AS1, DENND6A, DENND6A-DT, DENND6B, DENR, DEPDC1, DEPDC1-AS1, DEPDC1B, DEPDC4, DEPDC5, DEPDC7, DEPP1, DERA, DERL1, DERL2, DERL3, DES,
DESI1, DESI2, DET1, DEUP1, DEXI, DFFA, DFFB, DGAT1, DGAT2, DGAT2-DT, DGAT2L7P, DGCR11, DGCR2, DGCR6L, DGCR8, DGKA, DGKB, DGKD, DGKE, DGKG, DGKH, DGKQ, DGKZ, DGLUCY, DGUOK,
DGUOK-AS1, DHCR24, DHCR7, DHCR7-DT, DHDDS, DHDH, DHFR, DHFR2, DHH-AS1, DHODH, DHPS, DHRS1, DHRS11, DHRS12, DHRS13, DHRS3, DHRS4, DHRS4-AS1, DHRS4L1, DHRS4L2, DHRS7, DHRS7B, DHRS9, DHTKD1, DHX15,
DHX16, DHX29, DHX30, DHX32, DHX33, DHX34, DHX35, DHX36, DHX37, DHX38, DHX40, DHX57, DHX58, DHX8, DHX9, DIABLO, DIAPH1, DIAPH1-AS1, DIAPH2, DIAPH3, DICER1, DICER1-AS1, DIDO1, DIMT1, DIO1,
DIO2, DIO2-AS1, DIO3OS, DIP2A, DIP2B, DIP2C, DIPK1A, DIPK1B, DIPK2A, DIRAS1, DIRAS2, DIRC3, DIS3, DIS3L, DIS3L-AS1, DIS3L2, DISC1, DISP1, DISP2, DISP3, DIXDC1, DKC1, DKFZP434A062, DKK1, DKK2,
DKK2-AS2, DKK3, DKKL1, DLAT, DLC1, DLD, DLEC1, DLEU1-AS1, DLEU2, DLG1, DLG1-AS1, DLG2, DLG3, DLG4, DLG5, DLGAP1, DLGAP1-AS3, DLGAP1-AS6, DLGAP2, DLGAP3, DLGAP4, DLGAP4-AS1, DLGAP5, DLK1, DLK2,
DLL1, DLL3, DLL4, DLST, DLX1, DLX2, DLX2-DT, DLX3, DLX4, DLX5, DMAC2, DMAC2L, DMAP1, DMBX1, DMC1, DMD, DMGDH, DMKN, DMPK, DMRT2, DMRTA1, DMRTA2, DMTF1, DMTF1-AS1, DMTN,
DMWD, DMXL1, DMXL2, DNA2, DNAAF1, DNAAF10, DNAAF11, DNAAF19, DNAAF3, DNAAF3-AS1, DNAAF4, DNAAF4-CCPG1, DNAAF5, DNAAF6, DNAAF8, DNAAF9, DNAH1, DNAH11, DNAH14, DNAH17, DNAH2, DNAH3, DNAH5, DNAH6, DNAH7,
DNAH8, DNAH9, DNAI1, DNAI2, DNAI3, DNAI4, DNAI7, DNAJA1, DNAJA2, DNAJA2-DT, DNAJA3, DNAJB1, DNAJB11, DNAJB12, DNAJB13, DNAJB14, DNAJB2, DNAJB4, DNAJB5, DNAJB5-DT, DNAJB6, DNAJB8, DNAJB9, DNAJC1, DNAJC10,
DNAJC11, DNAJC12, DNAJC13, DNAJC14, DNAJC16, DNAJC17, DNAJC18, DNAJC19, DNAJC2, DNAJC21, DNAJC22, DNAJC24, DNAJC25, DNAJC25-GNG10, DNAJC27, DNAJC27-AS1, DNAJC28, DNAJC3, DNAJC3-DT, DNAJC30, DNAJC4, DNAJC5, DNAJC5B, DNAJC6, DNAJC7,
DNAJC8, DNAJC9, DNAJC9-AS1, DNAL1, DNAL4, DNALI1, DNASE1, DNASE1L1, DNASE2, DND1, DNER, DNHD1, DNLZ, DNM1, DNM1L, DNM1P47, DNM2, DNM3, DNMBP, DNMT1, DNMT3A, DNMT3B, DNPEP, DNPEP-AS1, DNPH1,
DNTTIP1, DNTTIP2, DOC2A, DOCK1, DOCK10, DOCK11, DOCK2, DOCK4, DOCK6, DOCK7, DOCK7-DT, DOCK8, DOCK9, DOHH, DOK1, DOK3, DOK4, DOK6, DOK7, DOLK, DOLPP1, DONSON, DOP1A, DOP1B, DORIP1,
DOT1L, DPAGT1, DPCD, DPF1, DPF2, DPF3, DPH1, DPH2, DPH3, DPH5, DPH5-DT, DPH6, DPH6-DT, DPH7, DPM1, DPM2, DPM3, DPP3, DPP4, DPP6, DPP7, DPP8, DPP9, DPPA3P6, DPPA5,
DPY19L1, DPY19L2, DPY19L2P1, DPY19L2P2, DPY19L2P3, DPY19L3, DPY19L3-DT, DPY19L4, DPY30, DPYD, DPYS, DPYSL2, DPYSL3, DPYSL4, DPYSL5, DR1, DRAM1, DRAM2, DRAP1, DRAXIN, DRC1, DRC10, DRC12, DRC2, DRC3,
DRC4, DRC5, DRC7, DRC8, DRC9, DRD1, DRD2, DRD4, DRG1, DRG2, DROSHA, DSC2, DSCAML1, DSCC1, DSCR4, DSCR8, DSCR9, DSE, DSEL, DSEL-AS1, DSG2, DSG2-AS1, DSN1, DSP, DSP-AS1,
DST, DSTN, DSTYK, DTD1, DTD2, DTL, DTNA, DTNB, DTNBP1, DTWD1, DTWD2, DTX2, DTX2P1-UPK3BP1-PMS2P11, DTX3L, DTX4, DTYMK, DUBR, DUS1L, DUS2, DUS3L, DUS4L, DUSP1, DUSP10, DUSP11, DUSP12,
DUSP13B, DUSP14, DUSP15, DUSP16, DUSP18, DUSP19, DUSP2, DUSP22, DUSP23, DUSP26, DUSP28, DUSP3, DUSP4, DUSP5, DUSP6, DUSP7, DUSP8, DUSP9, DUT, DUT-AS1, DUX4L17, DUX4L18, DVL1, DVL2, DVL3,
DXO, DYDC1, DYDC2, DYM, DYM-AS1, DYNC1H1, DYNC1I1, DYNC1I2, DYNC1LI1, DYNC1LI2, DYNC1LI2-DT, DYNC2H1, DYNC2I1, DYNC2I2, DYNC2LI1, DYNLL1, DYNLL2, DYNLL2-DT, DYNLRB1, DYNLRB2, DYNLT1, DYNLT2, DYNLT2B, DYNLT3, DYNLT4,
DYRK1A, DYRK1B, DYRK2, DYRK3, DYRK3-AS1, DYRK4, DYSF, DZANK1, DZIP1, DZIP1L, DZIP3, E2F1, E2F2, E2F3, E2F4, E2F5, E2F6, E2F7, E2F8, E4F1, EAF1, EAF2, EAPP, EARS2, EBAG9,
EBAG9P1, EBF1, EBF2, EBF3, EBF4, EBLN3P, EBNA1BP2, EBP, EBPL, ECD, ECE1, ECE2, ECH1, ECHDC1, ECHDC2, ECHDC3, ECHS1, ECI1, ECI1-AS1, ECI2, ECI2-DT, ECM1, ECPAS, ECRG4, ECSIT,
ECT2, EDA, EDA2R, EDARADD, EDC3, EDC4, EDEM1, EDEM2, EDEM3, EDF1, EDIL3, EDIL3-DT, EDN1, EDN2, EDN3, EDRF1, EDRF1-DT, EEA1, EED, EEF1A1, EEF1A1P20, EEF1A1P23, EEF1A1P25, EEF1A1P45, EEF1A2,
EEF1AKMT1, EEF1AKMT2, EEF1AKMT3, EEF1B2, EEF1B2P2, EEF1D, EEF1DP2, EEF1DP7, EEF1E1, EEF1G, EEF2, EEF2K, EEF2KMT, EEFSEC, EEIG1, EEIG2, EEPD1, EFCAB10, EFCAB10-AS1, EFCAB11, EFCAB12, EFCAB13, EFCAB14, EFCAB14-AS1, EFCAB5,
EFCAB6, EFCAB6-DT, EFCAB7, EFEMP1, EFEMP2, EFHB, EFHC1, EFHC2, EFHD1, EFHD2, EFL1, EFNA1, EFNA3, EFNA4, EFNA4-EFNA3, EFNA5, EFNB1, EFNB2, EFNB3, EFR3A, EFR3B, EFTUD2, EGF, EGFL7, EGFL8,
EGFLAM-AS4, EGFR, EGLN1, EGLN2, EGLN3, EGOT, EGR1, EGR2, EGR3, EGR4, EHBP1, EHBP1L1, EHD1, EHD2, EHD3, EHD4, EHHADH, EHMT1, EHMT2, EI24, EID1, EID2, EIF1, EIF1AD, EIF1B,
EIF2A, EIF2AK1, EIF2AK2, EIF2AK3, EIF2AK3-DT, EIF2AK4, EIF2B1, EIF2B2, EIF2B3, EIF2B4, EIF2B5, EIF2D, EIF2S1, EIF2S2, EIF2S3, EIF3A, EIF3B, EIF3D, EIF3E, EIF3F, EIF3G, EIF3H, EIF3I, EIF3J, EIF3J-DT,
EIF3K, EIF3L, EIF3M, EIF4A1, EIF4A2, EIF4A3, EIF4B, EIF4E, EIF4E2, EIF4E3, EIF4EBP1, EIF4EBP2, EIF4EBP3, EIF4ENIF1, EIF4G1, EIF4G2, EIF4G3, EIF4H, EIF5, EIF5A, EIF5A2, EIF5B, EIF6, EIPR1, ELAC1,
ELAC2, ELANE, ELAPOR1, ELAPOR2, ELAVL1, ELAVL2, ELAVL3, ELF1, ELF2, ELF3, ELF4, ELFN1, ELFN1-AS1, ELFN2, ELK1, ELK3, ELK4, ELL, ELL2, ELL3, ELMO1, ELMO1-AS1, ELMO2, ELMO3, ELMOD1,
ELMOD2, ELMOD3, ELN, ELN-AS1, ELOA, ELOA-AS1, ELOB, ELOBP4, ELOC, ELOCP22, ELOF1, ELOVL1, ELOVL2, ELOVL2-AS1, ELOVL3, ELOVL4, ELOVL5, ELOVL6, ELOVL7, ELP1, ELP2, ELP3, ELP4, ELP5, ELP6,
EMB, EMBP1, EMC1, EMC1-AS1, EMC10, EMC2, EMC3, EMC4, EMC6, EMC7, EMC8, EMC9, EMD, EME1, EME2, EMG1, EMG1-1, EMID1, EMILIN2, EML1, EML2, EML2-AS1, EML3, EML4, EML5,
EML6, EMP1, EMP2, EMP3, EMSY, EMSY-DT, EMX1, EMX2, EMX2OS, EN2, EN2-DT, ENAH, ENC1, ENDOD1, ENDOG, ENDOV, ENG, ENGASE, ENKD1, ENKUR, ENO1, ENO1-AS1, ENO2, ENO3, ENO4,
ENOPH1, ENOSF1, ENOX1, ENOX2, ENPEP, ENPP1, ENPP3, ENPP4, ENPP5, ENPP7P1, ENPP7P10, ENPP7P14, ENPP7P3, ENPP7P4, ENPP7P6, ENPP7P7, ENPP7P8, ENPP7P9, ENSA, ENSG00000004866, ENSG00000063587, ENSG00000064489, ENSG00000100101, ENSG00000105793, ENSG00000105889,
ENSG00000111671, ENSG00000111780, ENSG00000111850, ENSG00000112541, ENSG00000115239, ENSG00000116957, ENSG00000119812, ENSG00000120341, ENSG00000120709, ENSG00000124224, ENSG00000124593, ENSG00000125695, ENSG00000130703, ENSG00000132832, ENSG00000133808, ENSG00000133961, ENSG00000137843, ENSG00000139323, ENSG00000140650, ENSG00000141028, ENSG00000141858, ENSG00000141979, ENSG00000142539, ENSG00000144455, ENSG00000144785,
ENSG00000145075, ENSG00000145391, ENSG00000145979, ENSG00000146147, ENSG00000148362, ENSG00000149557, ENSG00000151067, ENSG00000151327, ENSG00000151611, ENSG00000152926, ENSG00000154874, ENSG00000156273, ENSG00000157021, ENSG00000158169, ENSG00000158747, ENSG00000159216, ENSG00000159239, ENSG00000159247, ENSG00000159712, ENSG00000162840, ENSG00000163156, ENSG00000163602, ENSG00000164053, ENSG00000164393, ENSG00000164616
